# V2 vasopressin receptor binding (GO:0031896)

Organism: Mus musculus
Source: miEAA, GO Annotations indirect mature

microRNAs (2):
- mmu-miR-297a-5p
- mmu-miR-7b-5p
